Phenotype: increased size of the epidermis
Species: Xenopus laevis
Database: Xenbase phenotype annotations
Description: An increase in the size of the epidermis.
Identifier: XPO:0129995
Synonyms: enlarged epidermis

Genes whose perturbation gives this phenotype (2):
- tmem79.L (transmembrane protein 79 L homeolog): morpholino injection PMID:32924931
- tmem79.S (transmembrane protein 79 S homeolog): morpholino injection PMID:32924931
